Disease: nocturnal asthma
Species: Rattus norvegicus
Database: Rat Genome Database disease ontology annotations
Description: A chronic asthma that is characterized by significant decline in pulmonary function and increase of airway inflammation at night. During sleep, recumbent posture causes a reduction in the lung volumes, respiratory muscle tone, and lung compliance. The overnight physiological abnormalities include: increased airway inflammation and decreased steroid responsiveness, increased pulmonary capillary blood volume, functional differences in blood/air volume ratios and mechanical coupling of the parenchyma to the airways.
Identifier: DOID:0080826
Parent terms: is a chronic asthma
Evidence codes: ISO sequence orthology

Genes annotated directly (2):
- Npsr1 (neuropeptide S receptor 1): susceptibility, ISO PMID:30927345
- Rora (RAR-related orphan receptor A): susceptibility, ISO PMID:30927345
